# Ewing's family tumor cell

Organism: Homo sapiens
Source: TISSUES (Jensen lab), knowledge channel; confidence from 1 to 5
Aspect: BrendaTissueOBO

The Ewing's family of tumors includes Ewing's tumor of bone, extraosseus Ewing's sarcoma, primitive neuroectodermal tumors, and Askin's tumor. All of these tumors are derived from the same primordial stem cell, the primitive nerve cell.

Genes annotated directly: confidence 4, UniProtKB-RC (4):
SLC44A1 MCL1 ETAA1 USP6

Identifier: BTO:0004255
Parent terms: is a bone cancer cell
Child terms with annotated genes: Ewing's sarcoma cell (4)
